GOBP_SCF_DEPENDENT_PROTEASOMAL_UBIQUITIN_DEPENDENT_PROTEIN_CATABOLIC_PROCESS
Homo sapiens, MSigDB 2026.2.Hs, GO biological process

SCF-dependent proteasomal ubiquitin-dependent protein catabolic process

Exact source: GO:0031146

Members (86):
AMN1 BTRC CCDC6 CCNF CUL1 CUL2 CUL5 CUL7 DMAC2 FBH1 FBXL12 FBXL13 FBXL14 FBXL15 FBXL16 FBXL17 FBXL18 FBXL19 FBXL2 FBXL20 FBXL21P FBXL22 FBXL3 FBXL4 FBXL5
FBXL6 FBXL7 FBXL8 FBXO10 FBXO11 FBXO15 FBXO16 FBXO17 FBXO2 FBXO21 FBXO22 FBXO24 FBXO25 FBXO27 FBXO28 FBXO3 FBXO30 FBXO31 FBXO32 FBXO33 FBXO34 FBXO36 FBXO38 FBXO39 FBXO4
FBXO40 FBXO41 FBXO42 FBXO43 FBXO44 FBXO46 FBXO47 FBXO48 FBXO5 FBXO6 FBXO7 FBXO8 FBXO9 FBXW10 FBXW11 FBXW12 FBXW2 FBXW4 FBXW5 FBXW7 FBXW8 FBXW9 KAT2A KDM2A KDM2B
KIF14 LMO7 MTOR NCCRP1 RBX1 SET SKP1 SKP2 STYX TSPAN17 TTC36
